lacrimal system cancer
Homo sapiens, Harmonizome dataset DISEASES Text-mining Gene-Disease Association Evidence Scores

Set type: disease
Association: gene-disease associations from automated text-mining of biomedical literature
Measurement: association by text-mining

Genes (11):
- RPL39 (ribosomal protein L39)
- RPL39L (ribosomal protein L39 like)
- CRTC1 (CREB regulated transcription coactivator 1)
- MAML2 (mastermind like transcriptional coactivator 2)
- RGMB (repulsive guidance molecule BMP co-receptor b)
- AR (androgen receptor)
- BCL2 (BCL2 apoptosis regulator)
- BIRC5 (baculoviral IAP repeat containing 5)
- MMP2 (matrix metallopeptidase 2)
- BAX (BCL2 associated X, apoptosis regulator)
- MMP9 (matrix metallopeptidase 9)
